hsa-miR-4638-3p
Homo sapiens, Harmonizome dataset TargetScan Predicted Conserved microRNA Targets

Link: http://www.targetscan.org/cgi-bin/targetscan/vert_70/targetscan.cgi?mirg=hsa-miR-4638-3p
Set type: microRNA
Association: target gene-microRNA associations predicted using conserved miRNA seed sequences
Measurement: association by computational motif search

Genes (236):
TOLLIP, AASS, UHRF1, WTAP, DLAT, MAL2, RALGAPB, NUP58, SUPT7L, KLHL21, CELF4, DCLK1, SLC22A2, SLC2A1, SEC14L5, IHO1, CBX1, ARL6IP5, DTX3L, TRIM39, GALM, MARK1, USP44, TCF7L2, INHBC,
NFRKB, TRIL, DEDD, WDR37, DIP2B, MAMLD1, SYT12, PPP1R3D, TECPR2, C5orf63, DDX3X, SEC63, PCGF2, SUFU, PLEC, MAPK9, ENAH, EPO, GPR173, SEMA4D, GARIN5B, TFAP2B, FBXL20, TGIF2, MTCH1,
SNAPC3, ACBD5, CLDN12, FOSL2, MPHOSPH8, RAP1B, RNF144B, TENM3, TULP4, PXT1, HOXC8, DLG2, IGDCC3, DAAM2, GMEB1, C18orf63, RASSF8, VGLL3, CPEB3, LARP1B, TIGIT, MNT, SLC71A1, VEGFD, CLDN2,
SNX13, NODAL, TUBB, GPBP1, SHC3, USP34, GABRA3, PRIMA1, TMEM242, CLCC1, NRF1, LYRM2, TBL1XR1, C6orf89, JAG1, CPSF6, TGFBR3, NOL4, BRD3, UBR1, MIEF1, SPOCK1, MAFG, FRMD4A, GNG12,
TBC1D22B, CTNND1, SLC7A11, IRF6, CLK4, MUL1, PFKFB4, BCL6B, KCNH5, KCNJ11, MSL2, ZMYND11, C8orf44, CACNG2, AHDC1, NF2, OPN4, VAMP1, ITSN1, CNOT2, METTL8, MSI2, MAP3K14, C1orf21, GSTM3,
ZMIZ2, INHBB, CPNE3, SRSF2, DDX5, SPOPL, EMSY, USP14, BAG1, NOS1, ATXN7L3, KPNA6, NFIA, GATA4, CUX1, MAP2K4, RNASE13, COQ10B, SAR1A, CRTC1, NHSL3, KAT7, SAMD8, DBN1, RBBP9,
NAA60, RAB11FIP5, SP8, IP6K1, AGAP1, CASR, SEPTIN6, GDAP2, ZSWIM5, SIDT2, CELF2, FBXO33, FRS2, TBC1D1, PITPNM3, KANSL1L, TXLNA, ARID3B, APH1A, AP5S1, PTPRB, NAA50, ATXN1, DGAT1, EFNB3,
EPB41, AKT2, PRKAA1, DBNDD1, MED19, MBD6, PRDM1, KCTD11, JADE1, CLDN19, ZMYM2, SEC14L2, NFASC, RCAN2, FAM76A, ATRNL1, CDC42BPA, EPHA10, NUFIP2, AGAP2, TMEM135, PURB, TAPT1, THRB, SCML4,
TTC9, ACVR1B, RTL5, PLXNA4, RBMS3, MTF1, PRKCE, VDR, CSNK1G1, KDM5A, TANC2, FRMPD4, NOTCH2NLA, YIPF6, GRB2, HIPK2, OTUD7B, ATRN, SLC35F2, RBM8A, ZNF385A, GRIK3, PTGFRN, C11orf87, FGF12,
CALN1, ACVRL1, FCHSD1, EYA3, ELFN2, RBMS2, RUNX1T1, CLSPN, ANTXR2, CHST3, MTHFR
